GO0031110 regulation of microtubule polymerization or depolymerization
Homo sapiens, miEAA, miRWalk GO mature

microRNAs (9):
hsa-miR-215-5p hsa-miR-328-3p hsa-let-7e-5p hsa-mir-31 hsa-let-7a-5p hsa-miR-193b-3p hsa-miR-192-5p hsa-miR-210-3p hsa-miR-375-3p
